Organism: Homo sapiens
Source: Alliance of Genome Resources disease annotations
Evidence codes: IEA electronic annotation

Associated genes (2):
- COL6A1 (collagen type VI alpha 1 chain): implicated via orthology, IEA based on Col6a1 (Mmu), col6a1 (Dre)
- COL6A3 (collagen type VI alpha 3 chain): implicated via orthology, IEA based on Col6a3 (Mmu), col6a3 (Dre)

Further genes annotated to more specific terms (2):
COL6A2, COL12A1

Disease: Ullrich congenital muscular dystrophy
A congenital muscular dystrophy that is characterized by congenital weakness, hypotonia, proximal joint contractures, marked hyperlaxity of the distal joints, with a loss of ambulation (if achieved) and uniform respiratory insufficiency during childhood that has material basis in mutations in COL6A1, COL6A2 and COL6A3 genes.
Identifier: DOID:0050558
Synonyms: late onset scleroatonic familial myopathy; muscular dystrophy, Ullrich type; scleroatonic muscular dystrophy; UCMD; Ullrich disease; Ullrich scleroatonic muscular dystrophy
Parent terms: is a autosomal dominant disease; is a autosomal recessive disease; is a Sclerosis; is a Collagen VI-related Myopathy
Child terms with annotated genes: Ullrich congenital muscular dystrophy 1B (1); Ullrich congenital muscular dystrophy 1C (1); Ullrich congenital muscular dystrophy 1A (1); Ullrich congenital muscular dystrophy 2 (1)
